Phenotype: joint inflammation
Species: Mus musculus
Database: Mouse Genome Informatics, Mammalian Phenotype annotations of single-gene genotypes
Description: local accumulation of fluid, plasma proteins, and leukocytes in the joints
Identifier: MP:0002933
Parent terms: is a increased inflammatory response; is a abnormal joint physiology
Child terms with annotated genes: chronic joint inflammation (2); autoimmune arthritis (108); decreased susceptibility to induced joint inflammation (62); osteoarthritis (23)

Genes whose perturbation gives this phenotype (15):
- C1qtnf3 (C1q and tumor necrosis factor related protein 3): C1qtnf3<tm1Yiw>/C1qtnf3<tm1Yiw> PMID:24269820
- Clec4a2 (C-type lectin domain family 4, member a2): Clec4a2<tm1Yiw>/Clec4a2<tm1Yiw> PMID:18204462
- Ctla4 (cytotoxic T-lymphocyte-associated protein 4): Ctla4<tm1Shr>/Ctla4<tm1Shr> PMID:7584144
- Enpp1 (ectonucleotide pyrophosphatase/phosphodiesterase 1): Enpp1<asj>/Enpp1<asj>
- Mefv (Mediterranean fever): Mefv<tm5.1(MEFV)Chae>/Mefv<tm5.1(MEFV)Chae> PMID:21600797
- Mmp3 (matrix metallopeptidase 3): Mmp3<tm1Mrl>/Mmp3<tm1Mrl> PMID:9433876
- Mmp9 (matrix metallopeptidase 9): Mmp9<tm1Tvu>/Mmp9<tm1Tvu> PMID:19364840
- Neil1 (nei endonuclease VIII-like 1 (E. coli)): Neil1<tm1Rsld>/Neil1<tm1Rsld> PMID:16446448
- Nlrp3 (NLR family, pyrin domain containing 3): Nlrp3<tm3.1Hhf>/Nlrp3<+> PMID:22558291
- Pecam1 (platelet/endothelial cell adhesion molecule 1): Pecam1<tm1Mak>/Pecam1<tm1Mak> PMID:14613294
- Sh3bp2 (SH3-domain binding protein 2): Sh3bp2<tm1Bjro>/Sh3bp2<tm1Bjro> PMID:17218256
- Sharpin (SHANK-associated RH domain interacting protein): Sharpin<cpdm>/Sharpin<cpdm> PMID:8362989
- Tacr1 (tachykinin receptor 1): Tacr1<tm1Sph>/Tacr1<tm1Sph> PMID:14625445
- Tnfaip3 (tumor necrosis factor, alpha-induced protein 3): Tnfaip3<tm1Ama>/Tnfaip3<tm1Ama> PMID:11009421
- Wipf1 (WAS/WASL interacting protein family, member 1): Wipf1<tm1Geha>/Wipf1<tm1Geha> PMID:17086554

Further genes annotated to more specific terms (117):
Nfkbib, Ank, Pparg, Il27ra, Gpsm3, Cytl1, Tyk2, Ptpn6, Ash1l, Atp7a, Adam8, Rasgrp4, Il1r2, Smad3, Mmp2, Ffar2, Tyrobp, Cd200, Il6, Cd44, Dgkz, Tnfsf15, C3, C1qtnf6, Ltbp3,
Socs3, Plat, Fcgr3, Dusp1, Cdkn1a, Mmd, Ptger4, Sod3, Ltb4r1, Panx3, Fcgr2b, Kit, Il1r1, Col9a1, Mir140, Cfb, Comp, Adamts5, Selp, Tmem178, Dusp2, Bgn, Plcg2, Il1rn, Cd59a,
Nod2, Tnfsf13, Pdcd1, Nudt7, Alox5ap, Ltb4r2, ctl, Cd274, Zap70, Plau, Ctss, Acan, Aif1, Irf1, Ighm, Mmp14, Cfp, Nid2, Tia1, Tnfsf10, Matn3, Fpr2, Myd88, Clec5a, Hyal1,
Fcgr1, Hspg2, Lrp3, Fcgr4, Cd69, Col1a1, Ifngr1, Fmod, Pglyrp2, Edil3, Tcra-J, Pik3cd, Ksr1, Zfp36, Papss2, aol, Cd276, Pik3cg, Lta, Ptgs2, Tlr4, Lgals9, Cxcr2, Col11a1, Igh-J,
Ptgs1, F2rl1, Tnf, Cd1d1, F2, Pglyrp1, Chsy1, Bmx, Syvn1, Il6st, Errfi1, Tarm1, Ndst2, Fgr, Tpsb2, Epyc, Pla1a
